Organism: Homo sapiens
Source: Gene Ontology annotations
Aspect: biological process
Evidence codes: IEA electronic annotation

Genes annotated directly (2):
- NRP1 (neuropilin 1): involved in, IEA
- NRP2 (neuropilin 2): involved in, IEA

GO term: dorsal root ganglion morphogenesis
The developmental process by which a dorsal root ganglion is generated and organized.
Identifier: GO:1904835
Synonyms: ganglion of dorsal root morphogenesis; ganglion spinalis morphogenesis; spinal ganglion morphogenesis; spinal ganglion part of peripheral nervous system morphogenesis
Parent terms: is a ganglion morphogenesis; part of dorsal root ganglion development
